Organism: Homo sapiens
Source: Harmonizome dataset Pathway Commons Protein-Protein Interactions
Set type: interacting protein
Association: protein-protein associations from low-throughput or high-throughput protein-protein interaction data
Measurement: association by data aggregation

Genes (6):
CREB3L2, NRF1, HNF4A, RABL2B, KXD1, AK4

Set: CEP19
centrosomal protein 19kDa. The protein encoded by this gene localizes to centrosomes and primary cilia and co-localizes with a marker for the mother centriole. This gene resides in a region of human chromosome 3 that is linked to morbid obesity. A homozygous knockout of the orthologous gene in mouse resulted in mice with morbid obesity, hyperphagy, glucose intolerance, and insulin resistance. Mutations in this gene cause morbid obesity and spermatogenic failure (MOSPGF). This gene has a pseudogene on human chromosome 2. [provided by RefSeq, Apr 2014] (NCBI Entrez Gene Database, 84984)
Link: http://www.ncbi.nlm.nih.gov/gene/84984
